ZNF660 (zinc finger protein 660)
Homo sapiens, ChEA3 tissue library, osteoblast

Content: genes co-expressed with the factor in samples of this tissue

Co-expressed genes (300):
ZDHHC15, TBC1D32, ZNF546, ZNF233, EPC1, NRDE2, ZNF568, ZNF571, RAB33B, SMAD2, FCRL5, BAZ2B, ZNF426, ZBP1, ABO, ERVW-1, ZNF345, ZNF527, GTF2IP7, TRAPPC3L, ZNF347, SERPINA10, ACSM3, ZNF765, FBXO15,
IGFL4, AGO3, ZNF268, ZNF780A, TMC2, CCDC169, TAC4, SLC24A2, ASPA, ZNF471, EYS, ZNF562, RP11-455G16.1, CYP46A1, ANKRD20A19P, DELEC1, RP11-484L7.1, FMO5, FYB2, SFT2D2, ARHGAP15, B4GALNT2, FAM227B, DIPK2B, EFCAB12,
RP11-646I6.3, SULT1C5P, ANKRD36BP2, ZNF37A, CLN5, CFAP69, SLC22A25, ZNF717, ADH4, FGF13, ABRAXAS1, C4BPB, RP11-124L9.2, CD6, ASB4, ADAM32, RP11-1023L17.1, ZNF280D, NDUFB9P1, CAPS2, ZNF124, INMT, RP11-9J18.1, ZNF385C, RP11-484L7.2,
APOL4, INSL6, ZBTB37, SPATA6L, LECT2, NPAP1, SHPRH, C10orf53, ZFP82, AP3B2, ADGB, SLC1A6, RB1CC1, ACSM2A, TMPRSS4, TEX35, PHACTR3, AC008072.1, RP11-226E21.4, USP8, MACROD2, CIAO2AP1, CCL16, ZNF555, RP11-467I20.4,
RP11-749H20.3, PCDHB11, ZNF19, ZNF429, ZNF250, STK3, ZNF264, DNM1P51, ZNF844, SBF2, BMPR1A, TIGD1, ZNF670-ZNF695, PHF3, LILRB4, EFCAB3, FAM47E, ZNF652, HMGN2P46, HMGB1P23, PDE12, ETFBKMT, ICA1L, POU5F2, EFCAB6,
HIPK3, ICE2, RPS4XP5, RP11-386I23.1, PGBD2, KATNAL2, MDM4, PCCA, ZNF549, STXBP4, ERVFRD-1, LHFPL5, RP11-384L8.2, ITK, RGSL1, GOLGA2P5, ITPRID1, SEC14L5, ZFP14, RABGAP1L, ZNF619, CTCFL, HMGN1P12, SP4, PATE4,
NRSN1, ZNF382, KCNB1, AKR1B15, AC011242.5, MEGF11, IQCF3, RP11-1023L17.2, KANSL1L, ZNF529, ZNF639, RP5-1063M23.3, ATF2, CTD-2179L22.1, IRAK1BP1, DRC3, GALR1, COX5BP3, METTL6, MS4A6A, INTU, KCNV1, BEND6, ZBTB8A, AC084290.2,
RP11-64D22.1, PMP2, MPV17L, SPATA17, ZNF606, ZNF483, ZNF611, MARCKSL1P2, VNN3P, RORC, PDE6A, B3GAT1, LRIG2, CCDC30, CLPX, ANKUB1, UBE2Q2P2, RP11-98J23.1, RP11-452D2.2, THUMPD1, FAM186A, ANKAR, ALG11, ADGRG2, CHP2,
CLLU1, ARIH1, AL138479.3, YBX1P7, SIAH1, CSMD3, TCEANC, OTULIN, ACAP2, ELF2, TBL1XR1, ECT2L, MPPED2, NOTCH2NLA, RPL31P58, ZNF675, ZBTB10, RP11-320P11.1, CTNNB1, ZNF141, GGNBP1, STK33, DNAH7, GUSBP2, DNAJC19P6,
FNTA, ACOXL, ODAD1, TCP11L2, NUDT3, ZNF708, JMY, ZBTB3, TBCCD1, ZNF252P, ZNF808, HECA, ANXA13, NXNL2, N4BP2, OR7D2, ABHD18, PRDM5, ATAD2B, SLC28A2, SLC60A2, CTD-2554C21.2, HTRA4, ZNF766, ATM,
FBXL4, CNKSR3, MTARC1, ELOA3P, PAPOLG, TPH2, MCM9, NCMAP, DSE, RDH16, ACSBG1, TOGARAM2, KCNE1, ATP6V0A2, ELK4, TOGARAM1, PPEF2, PRDM14, ZNF814, PTEN, CCDC122, H2BC15, DDR2, RALGAPA1, ERCC4,
FER1L5, RP11-453N18.1, SLC52A3, INPP5B, ZNF121, ZNF445, FTO, MBD5, HTN1, DIP2C-AS1, PIK3C2G, RP11-346C16.6, ZNF442, VPS13B, GVQW1, COX18, MYLK3, AC000367.1, MRPS21P7, TTC34, ATE1, ZNF805, KIAA0825, GADL1, POTEC
